# Serum creatinine raised

Organism: Homo sapiens
Source: DisGeNET, all sources
Class: Finding

Score 0.1 to 0.3 (27):
CCND1, CFB, C3, CYP11A1, DBH, FLT1, HBB, CFH, CFHR1, HPRT1, CFI, CD46, MUC1, PKD2, HNF1B, THBD, WT1, ELP1, COQ7, CORIN, CFHR3, ADAMTS13, FAN1, INVS, TMEM260,
WDR19, STOX1

UMLS: C0700225
